GO term: tight junction assembly
Species: Xenopus tropicalis
Database: Gene Ontology annotations
Description: A cellular process that results in the aggregation, arrangement and bonding together of a set of components to form a tight junction. A tight junction seals cells together in an epithelium in a way that prevents even small molecules from leaking from one side of the sheet to the other.
Identifier: GO:0120192
Synonyms: occluding cell junction assembly; occluding junction assembly
Parent terms: is a cell-cell junction assembly; is a tight junction organization
Child terms with annotated genes: bicellular tight junction assembly (10); tricellular tight junction assembly (1)
Aspect: biological process
Evidence codes: IBA biological aspect of ancestor

Genes annotated directly: involved in, IBA (5):
cldn11, cldn18, cldn5, mpdz, patj

Further genes annotated to more specific terms (11):
- grhl2 (grainyhead like transcription factor 2)
- marveld2 (MARVEL domain containing 2)
- lsr (lipolysis stimulated lipoprotein receptor)
- slc39a9 (solute carrier family 39 member 9)
- tbcd (tubulin folding cofactor D)
- ocel1 (occludin/ELL domain containing 1)
- pof1b (POF1B, actin binding protein)
- cldn3 (claudin 3)
- ocel1.2 (occludin/ELL domain containing 1 gene 2)
- ocln (occludin)
- cldn1 (claudin 1)
